PD075783
Homo sapiens, Probes & Drugs

Targets (5):
- HTR1A (5-hydroxytryptamine receptor 1A): biochemical pActivity 5.0
- HTR2A (5-hydroxytryptamine receptor 2A): biochemical pActivity 7.81
- HTR2B (5-hydroxytryptamine receptor 2B): biochemical pActivity 7.81
- HTR2C (5-hydroxytryptamine receptor 2C): biochemical pActivity 7.81
- HTR6 (5-hydroxytryptamine receptor 6): cellular pActivity 7.92
